13-acetate
Homo sapiens, Harmonizome dataset Phosphosite Textmining Biological Term Annotations

Set type: biological term
Association: protein-biological term associations by occurrence of biological term in abstracts of publications describing phosphosite on protein
Measurement: association by text-mining

Genes (138):
VASP, PLCG1, EGFR, CALY, PRKD1, LYN, INSR, STAT1, KCNJ4, ADD1, ATP1A1, CRTC2, ACO1, JAK2, CACNA1B, IL2RA, CLCN1, GNAZ, AQP1, ACE, AQP4, KCNJ3, PRKCD, KCNJ5, PTK2,
IQGAP1, ATF1, IL1R1, FXYD1, AR, NOS3, RALB, DUOX1, GLP1R, KCNJ8, RPS6KA4, NPR2, WIPF1, PTRH2, HNF4A, P2RY2, SLC6A6, METTL1, AANAT, BCL2L11, PTPN12, CRYAB, IKBKB, TRPV1, HABP4,
SMAD6, PPP1R12A, RAF1, PRDX6, HMGN1, IRS1, ADCY6, FECH, ARHGDIB, HTR1A, CNR1, VIM, TRPV4, ADAM17, KCNA1, NCF4, S100A9, SLC1A1, OPRM1, OCLN, PLCB3, RPS6KA5, CUL5, EPB41, VDR,
CEBPB, IKZF1, KCNJ12, ADD2, MMP14, HMGN2, SNAP23, NRGN, ITGA6, SLC1A2, MEP1B, AQP5, GNAI2, NOX5, CHN2, SYK, KCNE1, MAPK1, CLEC12B, CD36, PLD1, JUN, FSCN1, GRIN1, ALOX5,
PTK2B, DUSP16, TRPC6, PRKCB, NFKBIA, EIF4EBP1, RELA, KCNN4, SMPD1, MARCKS, STMN1, PRKG1, GNG12, MAPK3, LCK, CASR, DNM1, PLA2G4A, RPS6KA1, AKT1, PRKCA, RGS5, APPL1, SH2B1, SPHK2,
CACNA1E, NHERF1, CORO1B, SSTR2, LCP1, CORO1A, NR1H4, SRC, FYN, SNAP25, OPRD1, CREB1, TRPC3
